Organism: Homo sapiens
Source: miEAA, NPInter mature

microRNAs (5):
hsa-miR-485-3p, hsa-miR-138-2-3p, hsa-miR-6893-3p, hsa-miR-6884-5p, hsa-miR-370-3p

microRNA set: RP11-144G7.2
